ICD10:D800
Homo sapiens, DISEASES (Jensen lab), knowledge channel; confidence from 1 to 5

Genes annotated directly (3):
- BTK (Bruton tyrosine kinase): confidence 5, MedlinePlus
- SAA1 (serum amyloid A1): confidence 3, AmyCo
- SAA2 (serum amyloid A2): confidence 3, AmyCo
